Curated gene-disease associations, Comparative Toxicogenomics Database
Organism: Homo sapiens

Hematoma, Subdural, Acute: F7 (PMID 12503044)
Hematuria, Benign Familial: COL4A4 (OMIM 141200)
Heme Oxygenase 1 Deficiency: HMOX1 (OMIM 614034)
Hemiplegia: CGA (PMID 10566621)
Hemiplegic migraine, familial type 1: CACNA1A (PMID 11985388, 24849341)
Hemiplegic migraine, familial type 2: ATP1A2 (PMID 23954377)
Hemochromatosis, Type 2B: HAMP (OMIM 613313)
Hemochromatosis, type 2: HJV (OMIM 602390)
Hemochromatosis, type 3: TFR2 (OMIM 604250)
Hemochromatosis, type 4: SLC40A1 (OMIM 606069)
Hemoglobinopathies: HBB (PMID 5773089)
Hemoglobinuria, Paroxysmal: PIGA (PMID 15720958, 16767100); PIGT (PMID 25417052)
Hemophagocytic Lymphohistiocytosis, Familial, 5: STXBP2 (OMIM 613101)
Hemophagocytic lymphohistiocytosis, familial, 2: PRF1 (OMIM 603553)
Hemophagocytic lymphohistiocytosis, familial, 3: UNC13D (OMIM 608898)
Hemophagocytic lymphohistiocytosis, familial, 4: STX11 (OMIM 603552)
Hemophilia A: F8 (PMID 11918545, 16051741); F9 (PMID 16051741)
Hemophilia B: F9 (PMID 2388855, 7062952)
Hemorrhagic Disorders: F7 (PMID 16706976); GNAS (PMID 11583302); TBXA2R (PMID 19828703)
Hemorrhoids: PON1 (PMID 19022366)
Hennekam lymphangiectasia lymphedema syndrome: CCBE1 (PMID 19911200, 19935664); FAT4 (OMIM 616006)
Heparin Cofactor II Deficiency: SERPIND1 (OMIM 612356)
Hepatic Adenomas, Familial: HNF1A (OMIM 142330)
Hepatic Fibrosis, Congenital: IFNL3 (PMID 28394349)
Hepatic venoocclusive disease with immunodeficiency: SP110 (OMIM 235550)
Hepatorenal Syndrome: EDN1 (PMID 7967349); HMOX1 (PMID 21253390)
Hepatorenal form of glycogen storage disease: G6PC1 (OMIM 232200)
Hereditary Angioedema Type III: F12 (OMIM 610618)
Hereditary Angioedema Types I and II: C1S (PMID 3184114); SERPING1 (PMID 15806011, 1644161, 18387221)
Hereditary Autoinflammatory Diseases: NLRC4 (PMID 25217959, 25217960); TNFAIP3 (PMID 26642243)
Hereditary Breast and Ovarian Cancer Syndrome: BRCA1 (PMID 21597964, 8644702); BRCA2 (PMID 21597964)
Hereditary Diffuse Leukoencephalopathy with Spheroids: CSF1R (OMIM 221820)
Hereditary Motor And Sensory Neuropathy VI: MFN2 (OMIM 601152)
Hereditary Motor and Sensory Neuropathy, Type IIC: TRPV4 (PMID 20037586, 20037587, 20037588)
Hereditary Myopathy with Early Respiratory Failure: TTN (OMIM 603689)
Hereditary leiomyomatosis and renal cell cancer: FH (PMID 16403393, 28289076, 30013182)
Hereditary macular coloboma: NMNAT1 (PMID 22842230)
Hereditary spastic paralysis, infantile onset ascending: ALS2 (OMIM 607225)
Heredodegenerative Disorders, Nervous System: CYGB (PMID 16825958); FTL (PMID 16825958); NGB (PMID 16825958)
Hermansky Pudlak syndrome 2: AP3B1 (OMIM 608233)
